Organism: Saccharomyces cerevisiae S288C
Source: Gene Ontology annotations
Aspect: biological process
Evidence codes: IBA biological aspect of ancestor; IGI genetic interaction; IMP mutant phenotype; IPI physical interaction

Genes annotated directly (9):
- DSS4 (guanine nucleotide exchange factor DSS4): involved in, IGI with SEC4 PMID:8429886; IMP PMID:8429886; IGI with SEC4 PMID:9218467; IMP PMID:9218467; 2 more
- KES1 (oxysterol-binding protein KES1): involved in, IGI with SAC1 PMID:11916983; IGI with ARF2 PMID:11916983; IGI with ARF1 PMID:11916983; IGI with GCS1 PMID:11916983; 7 more
- SEC14 (phosphatidylinositol/phosphatidylcholine transfer protein SEC14): involved in, IBA
- DNF3 (aminophospholipid-translocating P4-type ATPase DNF3): involved in, IBA
- DRS2 (aminophospholipid-translocating P4-type ATPase DRS2): involved in, IGI with ARF1 PMID:10601336; IGI with CHC1 PMID:10601336; IMP PMID:10601336; IBA
- YKL091C (phosphatidylinositol/phosphatidylcholine-binding protein): involved in, IBA
- ELO3 (fatty acid elongase ELO3): involved in, IMP PMID:9832547
- AVL9 (Avl9p): involved in, IMP PMID:17229886
- CDC28 (cyclin-dependent serine/threonine-protein kinase CDC28): involved in, IMP PMID:22767578

Further genes annotated to more specific terms (77):
- APL2 (Apl2p)
- APL4 (AP-1 complex subunit gamma)
- APL5 (Apl5p)
- APL6 (AP-3 complex subunit beta)
- APM1 (Apm1p)
- APM2 (Apm2p)
- APM3 (Apm3p)
- APM4 (Apm4p)
- APS1 (Aps1p)
- APS3 (Aps3p)
- ARF1 (Arf family GTPase ARF1)
- ARL1 (Arf family GTPase ARL1)
- ARL3 (Arf family GTPase ARL3)
- BCH1 (exomer complex subunit)
- BCH2 (Bch2p)
- BUD7 (exomer complex subunit)
- CHC1 (clathrin heavy chain)
- CHS5 (Chs5p)
- CHS6 (Chs6p)
- COF1 (cofilin)
- CSR1 (Csr1p)
- DOP1 (Dop1p)
- ENT3 (Ent3p)
- ENT5 (Ent5p)
- EXO70 (GTP-Rho binding exocyst subunit EXO70)
- EXO84 (exocyst subunit EXO84)
- GCS1 (GTPase-activating protein GCS1)
- GGA1 (ubiquitin-binding protein)
- GGA2 (phosphatidylinositol 4-phosphate-binding protein)
- IMH1 (Imh1p)
- MON2 (Mon2p)
- MUK1 (guanine nucleotide exchange factor MUK1)
- PDR17 (phosphatidylinositol transporter)
- PEP1 (type I sorting receptor)
- PEP12 (SNAP receptor PEP12)
- PEP3 (tethering complex subunit PEP3)
- PEP5 (tethering complex subunit PEP5)
- PEP7 (phosphatidylinositol-3-phosphate binding protein)
- SEC10 (exocyst subunit SEC10)
- SEC15 (Rab GTPase-binding exocyst subunit SEC15)
- SEC18 (AAA family ATPase SEC18)
- SEC3 (GTP-Rho binding exocyst subunit SEC3)
- SEC4 (Rab family GTPase SEC4)
- SEC5 (exocyst subunit SEC5)
- SEC6 (SNARE-binding exocyst subunit SEC6)
- SEC8 (exocyst subunit SEC8)
- SEC9 (Sec9p)
- SFH5 (Sfh5p)
- SNC1 (SNAP receptor SNC1)
- SNC2 (SNAP receptor SNC2)
- SRO7 (Rab GTPase-binding protein SRO7)
- SRO77 (putative Rab GTPase-binding protein SRO77)
- SSO1 (syntaxin)
- SSO2 (syntaxin)
- SYN8 (syntaxin)
- SYS1 (Sys1p)
- TLG1 (Tlg1p)
- TLG2 (t-SNARE syntaxin TLG2)
- VPS13 (membrane morphogenesis protein VPS13)
- VPS16 (tethering complex subunit VPS16)
- VPS21 (Rab family GTPase VPS21)
- VPS33 (tethering complex ATP-binding subunit VPS33)
- VPS45 (Vps45p)
- VPS52 (Vps52p)
- VPS53 (Vps53p)
- VPS54 (Vps54p)
- VPS74 (Vps74p)
- VPS9 (guanine nucleotide exchange factor VPS9)
- VTH1 (signal sequence-binding protein)
- VTH2 (signal sequence-binding protein)
- VTI1 (v-SNARE protein VTI1)
- YKT6 (palmitoyltransferase YKT6)
- YNR065C (uncharacterized protein)
- YNR066C (uncharacterized protein)
- YPT52 (Rab family GTPase YPT52)
- YPT53 (Rab family GTPase YPT53)
- YPT6 (Rab family GTPase YPT6)

GO term: post-Golgi vesicle-mediated transport
The directed movement of substances from the Golgi to other parts of the cell, including organelles and the plasma membrane, mediated by small transport vesicles.
Identifier: GO:0006892
Synonyms: post-Golgi transport
Parent terms: is a Golgi vesicle transport
Child terms with annotated genes: Golgi to plasma membrane transport (34); Golgi to endosome transport (32); Golgi to vacuole transport (28)
